microRNA set: regulation of glycolytic process
Species: Homo sapiens
Database: miEAA, miRPathDB GO Biological process mature

microRNAs (11):
- hsa-miR-27a-3p
- hsa-miR-200a-3p
- hsa-miR-15b-5p
- hsa-miR-125a-5p
- hsa-miR-206
- hsa-miR-125b-5p
- hsa-miR-182-5p
- hsa-miR-22-3p
- hsa-miR-324-5p
- hsa-miR-34a-3p
- hsa-miR-34a-5p
